Organism: Rattus norvegicus
Source: miEAA, miRWalk GO mature

microRNAs (1):
rno-miR-34a-5p

microRNA set: GO0042640 anagen
